Organism: Homo sapiens
Source: ChEA3 tissue library, lymphatic
Content: genes co-expressed with the factor in samples of this tissue

Co-expressed genes (300):
FEM1C, TMEM185B, PANX1, NEFM, FGFBP3, NFE2L2, TACR1, RGS7BP, UBTD2, ETV3, RP1-128O3.5, RP11-173A6.2, QRFP, AOC2, RP11-269G24.7, AC069542.1, ALX4, RPL7P17, RP11-382D8.3, TP53BP2, DNAJC19P5, KRT8P23, ANKRD31, RP11-769N21.2, FMO8P,
RPL12P21, MTND5P25, RP11-55K22.2, RP11-365D9.1, RP11-330M2.3, RP11-568G11.5, RPL21P136, RP11-611O2.2, DCLK3, IGKV7-3, AMD1P3, MARK2P9, FBXO28, GOLGA2P4, AL590762.10, RP11-113K21.1, BNIP5, CDR2, RP4-800M22.2, CLEC4GP1, RP11-17P16.2, RP3-425P12.4, COX6B1P5, SNRPCP4, TRBV18,
RAD51AP1P1, B4GALT1, ATP5PBP1, RP11-1060J15.3, NDUFB4P3, TRBV7-5, RPL5P30, MTCO3P44, RUSC2, TRAJ35, RP11-101B14.4, RP11-330L19.2, TRPC1, FNDC7, RP11-677N16.1, RP11-568K15.2, CTB-179I1.2, BOLA2P2, VN1R65P, C7orf25, OR4D10, MITF, TOB2, CTD-2501B8.1, AC008759.1,
DPRXP4, DLX5, COX6CP17, RP11-405L18.4, AC074338.4, MTCO3P23, TRAV38-2DV8, CTD-2613O8.1, MAGOH3P, SLC10A2, AC073476.1, FNIP2, MTND2P19, RP3-366N23.4, CNRIP1, RP11-326A13.3, PLET1, TICAM1, POLHP1, RP11-349G13.1, C4orf17, FCF1P2, RPS15AP16, ZPLD1, NPM1P26,
TUBB3P1, CROCCP5, KPNA1, RP11-820K3.4, RPS27P16, RP11-299J3.6, LRRC72, RP11-136I13.2, GAPDHP59, MMP19, AC125238.2, UBL3, SOCS3, PHF13, DDX11L8, RP11-292B8.2, SMR3B, FCF1P7, IL1RN, TRBV24-1, IGBP1P1, DPY19L2P5, MRPL53P1, RP11-101B14.1, ZMYND19P1,
SGSM1, ANGPTL7, OTUD4, KLF3, MTCO1P6, KCNJ9, AC007919.19, RP11-597M17.3, RP11-541E12.1, RCVRN, CDR2L, VN1R83P, MTCO1P4, DSC1, IGHV1OR16-3, RP11-330C7.4, RYBP, SPATA32, PCDHGB9P, AP1B1P1, BCLAF1P1, PDLIM1P4, MTND4LP7, RPL23AP55, RPS3AP12,
RIPK1, SMIM17, SOX8, RP11-10D7.5, RP4-744I24.4, CTD-2218G20.1, APCDD1L, RP11-162G10.1, SNAI1, IGKV3D-7, PPP1R10, RPL23AP23, PRDX3P1, CA11, OPN1LW, ADAMTS3, CR1L, DPY19L2P3, RP11-317B17.4, FAM89A, TRAV8-1, LCA5, RP11-662B19.1, SEC24B, RPL13P4,
HLA-U, NT5CP1, FBLN7, MAPK7, CLMP, ZNF775, GPR156, PPRC1, RPS20P4, RSL24D1P11, ARB2BP, DRC3, CEACAMP3, CTD-2083E4.5, PMP22, ABLIM3, RPL13P6, NR4A2, CDCA4P1, IGHJ3, HMGB1P20, HNRNPA1P35, ATP5PBP5, OR2D3, RP11-231N9.1,
ZNF398, HSD3BP4, ZHX2, BANF1P1, MPL, GUCA1B, TRAJ29, MPP3, KDM6B, EREG, ELOCP19, CSF3, RP11-170N16.2, B3GNT4, GDF5-AS1, WI2-1896O14.1, PPP1R15B, DYNLL1P2, IGKV3OR2-268, G3BP2, FAF2P1, DIO1, PEX12, RECK, NT5C1B-RDH14,
RP11-506B6.7, IER3, RRAGC, RBAK-RBAKDN, AC011530.4, DDX11L5, IGHV5-78, MTND5P33, TRAJ2, RP11-467H10.1, GJB7, ITGB1BP2, AL022345.7, MAP6D1, PDZD9, CTD-2010I16.1, RP11-1174L13.2, GTPBP2, HMGB1P44, SLAIN2, RIBC1, WDR44, TRAV12-1, CH25H, PDCL3P5,
TRAJ32, TEX26, SLC22A2, RPL35AP23, TRAJ46, CCNT1, ARID5B, GGN, MXI1, TSPYL3, TRIB1, PLPP3, OR7A5, CXorf65, C16orf89, DEFB132, OR7E7P, PRRX2, RP11-289A15.1, AGFG1, COQ10BP2, ZNF17, WDCP, OR5K2, LHFPL2,
RP11-479I16.2, RPL35P3, ZNF25, ANKRD30BP1, BRAF, PLAUR, NR4A3, GADD45A, HECW1, USP12, ZNF433, PLAGL2, RP11-307O1.1, RP11-392O18.2, DCAKD, ALOX12B, PI4K2A, ZFP36, REDIC1, CREG1, AHCYL2, TRBJ2-2, LRRC17, YRDCP1, RP11-587D21.1

Transcription factor: CSRNP2 (cysteine and serine rich nuclear protein 2)
